microRNA set: Testis
Species: Mus musculus
Database: miEAA, Published expressed tissue precursor

microRNAs (159):
mmu-let-7a-1, mmu-let-7a-2, mmu-let-7c-1, mmu-let-7f-2, mmu-let-7g, mmu-mir-101b, mmu-mir-103-2, mmu-mir-106b, mmu-mir-107, mmu-mir-10a, mmu-mir-10b, mmu-mir-1198, mmu-mir-122, mmu-mir-125b-2, mmu-mir-128-1, mmu-mir-130a, mmu-mir-130b, mmu-mir-132, mmu-mir-139, mmu-mir-141, mmu-mir-143, mmu-mir-144, mmu-mir-145a, mmu-mir-146a, mmu-mir-148a,
mmu-mir-148b, mmu-mir-149, mmu-mir-150, mmu-mir-151, mmu-mir-152, mmu-mir-15a, mmu-mir-15b, mmu-mir-16-1, mmu-mir-16-2, mmu-mir-181a-1, mmu-mir-181a-2, mmu-mir-181c, mmu-mir-181d, mmu-mir-182, mmu-mir-183, mmu-mir-184, mmu-mir-185, mmu-mir-186, mmu-mir-187, mmu-mir-188, mmu-mir-190a, mmu-mir-192, mmu-mir-193a, mmu-mir-193b, mmu-mir-194-2,
mmu-mir-1943, mmu-mir-1947, mmu-mir-1948, mmu-mir-1955, mmu-mir-195a, mmu-mir-1964, mmu-mir-196a-2, mmu-mir-1981, mmu-mir-199b, mmu-mir-200a, mmu-mir-200b, mmu-mir-200c, mmu-mir-203, mmu-mir-204, mmu-mir-210, mmu-mir-212, mmu-mir-218-2, mmu-mir-221, mmu-mir-222, mmu-mir-224, mmu-mir-23a, mmu-mir-23b, mmu-mir-26a-2, mmu-mir-26b, mmu-mir-27a,
mmu-mir-28a, mmu-mir-298, mmu-mir-29a, mmu-mir-300, mmu-mir-301a, mmu-mir-30a, mmu-mir-30b, mmu-mir-30c-1, mmu-mir-31, mmu-mir-32, mmu-mir-320, mmu-mir-322, mmu-mir-326, mmu-mir-328, mmu-mir-329, mmu-mir-33, mmu-mir-335, mmu-mir-339, mmu-mir-340, mmu-mir-342, mmu-mir-345, mmu-mir-34a, mmu-mir-34b, mmu-mir-34c, mmu-mir-350,
mmu-mir-351, mmu-mir-361, mmu-mir-362, mmu-mir-363, mmu-mir-365-2, mmu-mir-369, mmu-mir-375, mmu-mir-376b, mmu-mir-376c, mmu-mir-379, mmu-mir-381, mmu-mir-382, mmu-mir-411, mmu-mir-421, mmu-mir-423, mmu-mir-450b, mmu-mir-455, mmu-mir-484, mmu-mir-500, mmu-mir-501, mmu-mir-503, mmu-mir-5099, mmu-mir-511, mmu-mir-532, mmu-mir-540,
mmu-mir-541, mmu-mir-542, mmu-mir-574, mmu-mir-582, mmu-mir-615, mmu-mir-6236, mmu-mir-652, mmu-mir-666, mmu-mir-667, mmu-mir-672, mmu-mir-673, mmu-mir-674, mmu-mir-676, mmu-mir-6944, mmu-mir-6985, mmu-mir-6988, mmu-mir-700, mmu-mir-7008, mmu-mir-7043, mmu-mir-708, mmu-mir-7226, mmu-mir-7236, mmu-mir-744, mmu-mir-7688, mmu-mir-7a-1,
mmu-mir-872, mmu-mir-874, mmu-mir-877, mmu-mir-92a-2, mmu-mir-92b, mmu-mir-96, mmu-mir-98, mmu-mir-99a, mmu-mir-99b
